DGCR6 (Homo sapiens): relations recorded in curated interaction databases

DGCR6 interacts with ADAMTSL4 (BioGRID) [PMID 24722188]; AGTRAP (BioGRID) [PMID 24722188]; AKAP8L (IntAct/BioGRID) [PMID 32296183]; APP (BioGRID) [PMID 21832049]; ARNT2 (IntAct/BioGRID) [PMID 24722188]; BMP2K (IntAct) [PMID 35452674]; C1orf94 (BioGRID) [PMID 24722188]; C3orf62 (IntAct/BioGRID) [PMID 24722188]; CBLL1 (BioGRID) [PMID 24722188]; CBY2 (BioGRID) [PMID 24722188]; CCDC33 (BioGRID) [PMID 24722188]; CCNF (BioGRID) [PMID 33729478]; CEP126 (BioGRID) [PMID 24722188]; CTBP1 (IntAct/BioGRID) [PMID 24722188]; DEUP1 (BioGRID) [PMID 24722188]; DLGAP2 (IntAct/BioGRID) [PMID 24722188]; DLX2 (IntAct/BioGRID) [PMID 24722188]; DNPEP (BioGRID) [PMID 24722188]; DOCK8 (BioGRID) [PMID 24722188]; EFEMP2 (IntAct/BioGRID) [PMID 24722188]; EFHC2 (BioGRID) [PMID 24722188]; ENKD1 (BioGRID) [PMID 24722188]; ESS2 (IntAct/BioGRID) [PMID 32296183]; FBF1 (BioGRID) [PMID 24722188]; FH (IntAct/BioGRID) [PMID 32296183].
DGCR6 interacts with FTCD (IntAct) [PMID 35914814]; GOLGA2 (BioGRID) [PMID 24722188]; GSE1 (BioGRID) [PMID 24722188]; HGS (BioGRID) [PMID 24722188]; HOMEZ (BioGRID) [PMID 24722188]; IHO1 (BioGRID) [PMID 24722188]; IKZF3 (BioGRID) [PMID 24722188]; INIP (IntAct/BioGRID) [PMID 32296183]; KLHL12 (IntAct/BioGRID) [PMID 24722188]; KRTAP12-2 (IntAct/BioGRID) [PMID 32296183]; LZTS2 (BioGRID) [PMID 24722188]; MAX (BIND) [PMID 12808131]; MBIP (BioGRID) [PMID 24722188]; MEIS2 (BioGRID) [PMID 24722188]; MEOX2 (BioGRID) [PMID 24722188]; MIA2 (BioGRID) [PMID 24722188]; MID2 (BioGRID) [PMID 24722188]; MIPOL1 (BioGRID) [PMID 24722188]; MYC (BIND) [PMID 12808131]; NAB2 (BioGRID) [PMID 24722188]; NECAB2 (BioGRID) [PMID 24722188]; NOTCH2NLA (BioGRID) [PMID 24722188]; NPAP1 (BioGRID) [PMID 33961781]; NQO2 (IntAct/BioGRID) [PMID 24722188]; NUP54 (IntAct/BioGRID) [PMID 24722188].
DGCR6 interacts with NUP62 (IntAct/BioGRID) [PMID 24722188]; PDLIM7 (BioGRID) [PMID 24722188]; PRDM14 (IntAct/BioGRID) [PMID 24722188]; RABGEF1 (BioGRID) [PMID 24722188]; REL (BioGRID) [PMID 24722188]; REXO1 (BioGRID) [PMID 33961781]; RFX6 (BioGRID) [PMID 24722188]; RIMBP3 (BioGRID) [PMID 24722188]; SPRY2 (BioGRID) [PMID 24722188]; SS18L1 (BioGRID) [PMID 24722188]; TBC1D4 (BioGRID) [PMID 33961781]; TCF12 (BioGRID) [PMID 24722188]; TCF4 (BioGRID) [PMID 24722188]; TFIP11 (BioGRID) [PMID 24722188]; TLE5 (BioGRID) [PMID 24722188]; TRAF1 (BioGRID) [PMID 24722188]; TRAF2 (BioGRID) [PMID 24722188]; TRIM27 (BioGRID) [PMID 24722188]; TUBGCP4 (BioGRID) [PMID 24722188]; VCP (BioGRID) [PMID 24722188]; XKR4 (BioGRID) [PMID 33961781]; ZBED1 (BioGRID) [PMID 24722188]; ZC4H2 (BioGRID) [PMID 24722188]; ZNF398 (BioGRID) [PMID 24722188]; ZNF446 (BioGRID) [PMID 24722188].